GO term: [acyl-carrier-protein] S-malonyltransferase activity
Species: Mus musculus
Database: Gene Ontology annotations
Description: Catalysis of the reaction: malonyl-CoA + [acyl-carrier protein] = CoA + malonyl-[acyl-carrier protein].
Identifier: GO:0004314
Synonyms: [acyl-carrier protein] S-malonyltransferase activity; ACP S-malonyltransferase activity
Parent terms: is a S-malonyltransferase activity
Aspect: molecular function
Evidence codes: IBA biological aspect of ancestor; IEA electronic annotation; ISO sequence orthology

Genes annotated directly (2):
- Fasn (fatty acid synthase): enables, IEA; ISO
- Mcat (malonyl CoA:ACP acyltransferase (mitochondrial)): enables, IEA; IBA; ISO
